Organism: Homo sapiens
Source: Harmonizome dataset TISSUES Text-mining Tissue Protein Expression Evidence Scores
Set type: tissue
Association: protein-tissue associations from automated text-mining of biomedical literature
Measurement: association by text-mining

Genes (33):
- SP6 (Sp6 transcription factor)
- LSP1 (lymphocyte specific protein 1)
- MATK (megakaryocyte-associated tyrosine kinase)
- COL11A1 (collagen type XI alpha 1 chain)
- MYBL1 (MYB proto-oncogene like 1)
- MYOT (myotilin)
- HHAT (hedgehog acyltransferase)
- KLK11 (kallikrein related peptidase 11)
- HMGA2 (high mobility group AT-hook 2)
- ALOX5 (arachidonate 5-lipoxygenase)
- KLK15 (kallikrein related peptidase 15)
- ABCB11 (ATP binding cassette subfamily B member 11)
- IRS1 (insulin receptor substrate 1)
- SUCLG2 (succinate-CoA ligase GDP-forming subunit beta)
- PTGS2 (prostaglandin-endoperoxide synthase 2)
- SERPINH1 (serpin family H member 1)
- GHSR (growth hormone secretagogue receptor)
- INSR (insulin receptor)
- LGALS7 (galectin 7)
- MYB (MYB proto-oncogene, transcription factor)
- TUBA1A (tubulin alpha 1a)
- HSD11B2 (hydroxysteroid 11-beta dehydrogenase 2)
- F9 (coagulation factor IX)
- G6PC1 (glucose-6-phosphatase catalytic subunit 1)
- TNFSF11 (TNF superfamily member 11)
- PTGS1 (prostaglandin-endoperoxide synthase 1)
- GCK (glucokinase)
- RNASE3 (ribonuclease A family member 3)
- COG2 (component of oligomeric golgi complex 2)
- GPX5 (glutathione peroxidase 5)
- GPX4 (glutathione peroxidase 4)
- GPX1 (glutathione peroxidase 1)
- SP8 (Sp8 transcription factor)

Set: tuberous root
A thick fleshy storage root like a tuber but lacking buds or scale leaves. (BRENDA Tissue and Enzyme Source Ontology, BTO_0001309)
